# cellular response to ecdysone

Organism: Drosophila melanogaster
Source: Gene Ontology annotations
Aspect: biological process
Evidence codes: IDA direct assay; IEP expression pattern; IGI genetic interaction; IMP mutant phenotype

Any process that results in a change in state or activity of a cell (in terms of movement, secretion, enzyme production, gene expression, etc.) as a result of a ecdysone stimulus.

Genes annotated directly (10):
- mir-100 (mir-100 stem loop): involved in, IMP PMID:22510985
- mir-let7 (let-7): involved in, IMP PMID:22510985; IGI with EcR PMID:23160410; IGI with usp PMID:25417916
- mir-125 (mir-125 stem loop): involved in, IMP PMID:22510985
- Utx (Utx histone demethylase): involved in, IMP PMID:24336022
- br (broad): involved in, IMP PMID:12970673; IDA PMID:27893816
- lncRNA:let7C (let-7 Complex): involved in, IMP PMID:22510985
- mir-965 (mir-965 stem loop): involved in, IMP PMID:26226636
- Blimp-1 (Blimp-1): involved in, IEP PMID:17923694
- Nup98-96 (Nucleoporin 98-96kD): involved in, IDA PMID:20144760
- usp (ultraspiracle): involved in, IDA PMID:19268446

Further genes annotated to more specific terms (5):
- EcR (Ecdysone receptor)
- Oatp74D (Organic anion transporting polypeptide 74D)
- Sec13 (Secretory 13)
- Set2 (SET domain containing 2)
- TP53INP (Tumor protein p53 inducible nuclear protein)

Identifier: GO:0071390
Parent terms: is a response to ecdysone; is a cellular response to sterol; is a cellular response to alcohol; is a cellular response to ketone
Child terms with annotated genes: ecdysone receptor signaling pathway (5); ecdysone-mediated polytene chromosome puffing (1)
